Elevated expression in Brain inhibitory neurons (cell type) (part 3 of 3)
Homo sapiens, Human Protein Atlas

Genes, continued:
- NEXMIF (neurite extension and migration factor): (cell type enhanced, 157.0 nCPM)
- MTUS2: (cell type enhanced, 560.7 nCPM)
- TTBK1: (cell type enhanced, 18.3 nCPM)
- SOX14: (cell type enhanced, 9.7 nCPM)
- ERC2: (cell type enhanced, 625.8 nCPM)
- DUSP26: (cell type enhanced, 24.9 nCPM)
- PRSS53: (cell type enhanced, 5.0 nCPM)
- TNRC6A: (cell type enhanced, 891.5 nCPM)
- HCN1: (cell type enhanced, 419.7 nCPM)
- CBLN2: (cell type enhanced, 7.4 nCPM)
- GET1: (cell type enhanced, 45.1 nCPM)
- PAK5: (cell type enhanced, 236.2 nCPM)
- EIF4E3: (cell type enhanced, 15.1 nCPM)
- GNL1: (cell type enhanced, 39.6 nCPM)
- TPCN2: (cell type enhanced, 18.5 nCPM)
- KCTD16: (cell type enhanced, 589.1 nCPM)
- THTPA: (cell type enhanced, 8.3 nCPM)
- TENM4: (cell type enhanced, 390.6 nCPM)
- PNMA2: (cell type enhanced, 116.2 nCPM)
- LONRF2: (cell type enhanced, 221.4 nCPM)
- TLCD4: (cell type enhanced, 40.1 nCPM)
- PNMA8A: (cell type enhanced, 35.0 nCPM)
- PILRB: (cell type enhanced, 50.0 nCPM)
- PDXP: (group enriched, 36.9 nCPM)
- NPTXR: (cell type enhanced, 50.5 nCPM)
- HPCAL4: (cell type enhanced, 41.1 nCPM)
- DHRS11: (cell type enhanced, 13.1 nCPM)
- LYNX1: (cell type enhanced, 18.9 nCPM)
- SEMA7A: (cell type enhanced, 3.4 nCPM)
- OR2M3: (cell type enhanced, 3.4 nCPM)
- PPFIA4: (cell type enhanced, 48.4 nCPM)
- CTNNA2: (cell type enhanced, 1505.5 nCPM)
- CPT1C: (cell type enhanced, 55.8 nCPM)
- LRP1B: (cell type enhanced, 2318.8 nCPM)
- NRXN1: (cell type enhanced, 2457.1 nCPM)
- APLP1: (cell type enhanced, 90.6 nCPM)
- FAT3: (cell type enhanced, 813.2 nCPM)
- PRKACA: (cell type enhanced, 32.0 nCPM)
- RPS6KA6: (cell type enhanced, 117.1 nCPM)
- KALRN: (cell type enhanced, 697.8 nCPM)
- PCDHGA2: (cell type enhanced, 1.2 nCPM)
- JCAD: (cell type enhanced, 69.5 nCPM)
- TNFRSF6B: (cell type enhanced, 10.7 nCPM)
- BCL11B: (cell type enhanced, 200.9 nCPM)
- DCLK1 (doublecortin like kinase 1): (cell type enhanced, 670.9 nCPM)
- OR2AJ1: (cell type enhanced, 1.2 nCPM)
- PNMA3: (cell type enhanced, 43.5 nCPM)
- CENPS: (cell type enhanced, 8.1 nCPM)
- C4orf50: (cell type enhanced, 62.5 nCPM)
- SHISAL1: (cell type enhanced, 11.6 nCPM)
- KCNV1: (cell type enhanced, 3.3 nCPM)
- LENG8: (cell type enhanced, 70.2 nCPM)
- RNF187: (cell type enhanced, 29.7 nCPM)
- CACNA1I: (cell type enhanced, 23.8 nCPM)
- TMEM265: (group enriched, 7.3 nCPM)
- DMRTC1B: (cell type enhanced, 2.5 nCPM)
- FSTL5: (cell type enhanced, 426.0 nCPM)
- KCNIP2 (potassium voltage-gated channel interacting protein 2): (cell type enhanced, 87.3 nCPM)
- PDZD9: (cell type enhanced, 4.5 nCPM)
- ZNF497: (cell type enhanced, 5.3 nCPM)
- AMIGO1: (cell type enhanced, 14.0 nCPM)
- HILPDA: (cell type enhanced, 3.6 nCPM)
- NACAD: (cell type enhanced, 9.4 nCPM)
- SLC22A10: (group enriched, 20.2 nCPM)
- FGF17: (cell type enhanced, 12.1 nCPM)
- PLCL2: (cell type enhanced, 286.9 nCPM)
- C1QTNF3 (C1q and TNF related 3): (cell type enhanced, 7.4 nCPM)
- PPAN (peter pan homolog): (group enriched, 6.8 nCPM)
- SMN2: (cell type enhanced, 8.7 nCPM)
- VSTM5: (cell type enhanced, 12.9 nCPM)
- PPM1B: (cell type enhanced, 118.1 nCPM)
- C6orf141: (cell type enhanced, 42.6 nCPM)
- KBTBD11 (kelch repeat and BTB domain containing 11): (cell type enhanced, 17.5 nCPM)
- WNT3: (cell type enhanced, 10.0 nCPM)
- TMEM240: (cell type enhanced, 27.5 nCPM)
- PABPC1L2B: (cell type enhanced, 5.3 nCPM)
- PYDC1: (cell type enhanced, 1.4 nCPM)
- DPYSL4 (dihydropyrimidinase like 4): (cell type enhanced, 18.9 nCPM)
- PCDHGB4: (cell type enhanced, 3.6 nCPM)
- BOLA2B: (cell type enhanced, 4.5 nCPM)
- RAPGEF6: (cell type enhanced, 270.6 nCPM)
- DLL1: (cell type enhanced, 12.1 nCPM)
- DKK2: (cell type enhanced, 26.1 nCPM)
- MN1: (cell type enhanced, 42.7 nCPM)
- TCF20: (cell type enhanced, 134.1 nCPM)
- TMEM121B: (cell type enhanced, 5.1 nCPM)
- ZNF519: (cell type enhanced, 62.2 nCPM)
- CARMIL2: (cell type enhanced, 20.6 nCPM)
- SH3BGR: (cell type enhanced, 11.9 nCPM)
- GDPD1: (cell type enhanced, 74.7 nCPM)
- ANKRD34A: (cell type enhanced, 5.5 nCPM)
- GNAL: (cell type enhanced, 469.0 nCPM)
- HSPA12A: (cell type enhanced, 225.4 nCPM)
- TRIM46: (cell type enhanced, 21.0 nCPM)
- SLC33A1: (cell type enhanced, 27.3 nCPM)
- EBP: (cell type enhanced, 14.7 nCPM)
- SMG8: (cell type enhanced, 4.3 nCPM)
- KLHL3: (cell type enhanced, 117.4 nCPM)
- IBTK (inhibitor of Bruton tyrosine kinase): (cell type enhanced, 126.0 nCPM)
- TPD52L2: (cell type enhanced, 30.4 nCPM)
- DRD1: (group enriched, 31.5 nCPM)
- TMEM158: (cell type enhanced, 45.6 nCPM)
- CNTN1: (cell type enhanced, 758.3 nCPM)
- DOC2B: (cell type enhanced, 12.7 nCPM)
- KCTD17 (potassium channel tetramerization domain containing 17): (cell type enhanced, 48.5 nCPM)
- FAM24B: (cell type enhanced, 10.0 nCPM)
- ZNF707: (cell type enhanced, 3.0 nCPM)
- CRYM: (cell type enhanced, 53.8 nCPM)
- TUBB3: (group enriched, 88.8 nCPM)
- AC145212.1: (group enriched, 75.3 nCPM)
- RWDD3: (cell type enhanced, 25.0 nCPM)
- SCGN: (group enriched, 17.4 nCPM)
- SEMA6D: (cell type enhanced, 502.1 nCPM)
- ZNF667: (cell type enhanced, 47.4 nCPM)
- GDAP1: (cell type enhanced, 363.4 nCPM)
- NKAIN3: (cell type enhanced, 247.5 nCPM)
- MRNIP: (cell type enhanced, 38.3 nCPM)
- ERAS: (cell type enhanced, 1.4 nCPM)
- PTPRK: (cell type enhanced, 254.2 nCPM)
- NPPC (natriuretic peptide C): (cell type enhanced, 39.8 nCPM)
- LY6G5B: (group enriched, 6.1 nCPM)
- SNX14: (cell type enhanced, 151.9 nCPM)
- TSPAN7: (cell type enhanced, 320.3 nCPM)
- BX664615.2: (cell type enhanced, 6.9 nCPM)
- FNDC5: (cell type enhanced, 33.5 nCPM)
- DNASE1L2: (cell type enhanced, 3.3 nCPM)
- ADD2: (cell type enhanced, 124.1 nCPM)
- AKT3: (cell type enhanced, 518.7 nCPM)
- LRRC3B: (cell type enhanced, 61.5 nCPM)
- NPY5R: (cell type enhanced, 7.8 nCPM)
- ABR: (cell type enhanced, 107.5 nCPM)
- ADAM22: (cell type enhanced, 289.1 nCPM)
- NPIPB3: (cell type enhanced, 3.4 nCPM)
- BBS1: (group enriched, 37.7 nCPM)
- RBFOX3: (group enriched, 172.3 nCPM)
- TRPC6: (cell type enhanced, 76.3 nCPM)
- CACNG4: (cell type enhanced, 73.5 nCPM)
- RIC8B (RIC8 guanine nucleotide exchange factor B): (cell type enhanced, 320.0 nCPM)
- PKD1L1: (cell type enhanced, 58.1 nCPM)
- KCNAB3: (cell type enhanced, 20.8 nCPM)
- NANOS3: (group enriched, 7.3 nCPM)
- RELN: (cell type enhanced, 342.6 nCPM)
- PCDHGA10: (group enriched, 16.0 nCPM)
- KCNQ3: (cell type enhanced, 571.3 nCPM)
- PTPRT: (cell type enhanced, 594.5 nCPM)
- ANKS1B: (cell type enhanced, 2616.6 nCPM)
- SEZ6L: (cell type enhanced, 170.8 nCPM)
- RBMS3: (cell type enhanced, 804.1 nCPM)
- SHANK3: (cell type enhanced, 40.6 nCPM)
- HPS1: (cell type enhanced, 17.7 nCPM)
- CPNE7: (cell type enhanced, 16.5 nCPM)
- FRMD4A: (cell type enhanced, 1640.9 nCPM)
- SYN3: (cell type enhanced, 557.8 nCPM)
- ZNF410: (cell type enhanced, 28.1 nCPM)
- FRRS1L: (cell type enhanced, 219.5 nCPM)
- KCNA4: (cell type enhanced, 20.8 nCPM)
- CBARP: (cell type enhanced, 26.2 nCPM)
- SEMA3E: (cell type enhanced, 71.1 nCPM)
- TRIM2: (cell type enhanced, 223.7 nCPM)
- AARSD1: (group enriched, 29.5 nCPM)
- LRRTM4: (cell type enhanced, 2339.3 nCPM)
- ZNF483: (cell type enhanced, 211.0 nCPM)
- DACT3: (cell type enhanced, 15.0 nCPM)
- TBC1D24: (cell type enhanced, 34.4 nCPM)
- KCNJ6 (potassium inwardly rectifying channel subfamily J member 6): (cell type enhanced, 118.6 nCPM)
- KIAA1549L: (cell type enhanced, 297.4 nCPM)
- RABGEF1: (group enriched, 208.7 nCPM)
- LRRC55: (cell type enhanced, 3.2 nCPM)
- PVALEF: (cell type enhanced, 7.2 nCPM)
- NSG2: (cell type enhanced, 264.7 nCPM)
- TPPP: (cell type enhanced, 45.3 nCPM)
- KCNC1: (cell type enhanced, 85.5 nCPM)
- GRIN3A: (cell type enhanced, 108.2 nCPM)
- DLGAP1: (cell type enhanced, 3102.6 nCPM)
- GOSR2: (cell type enhanced, 37.6 nCPM)
- SGCZ: (cell type enhanced, 1645.0 nCPM)
- COCH: (cell type enhanced, 144.0 nCPM)
- SCN4B: (cell type enhanced, 29.7 nCPM)
- ITCH: (cell type enhanced, 100.6 nCPM)
- PRR16: (cell type enhanced, 247.9 nCPM)
- DIRAS1: (cell type enhanced, 20.1 nCPM)
- SLITRK1: (cell type enhanced, 10.5 nCPM)
- GABRA4: (cell type enhanced, 152.5 nCPM)
- AMT: (cell type enhanced, 12.1 nCPM)
- ZNF623: (cell type enhanced, 17.5 nCPM)
- CELF3: (cell type enhanced, 37.5 nCPM)
- BKGD: (cell type enhanced, 38.2 nCPM)
- CSMD1 (CUB and Sushi multiple domains 1): (cell type enhanced, 4301.0 nCPM)
- HAUS3: (cell type enhanced, 3.3 nCPM)
- HTR1B: (cell type enhanced, 1.6 nCPM)
- FAM43B: (cell type enhanced, 9.0 nCPM)
- AK5: (cell type enhanced, 246.6 nCPM)
- FGF14 (fibroblast growth factor 14): (cell type enhanced, 2907.9 nCPM)
- JPH4: (cell type enhanced, 151.2 nCPM)
- DNAJA3: (cell type enhanced, 26.4 nCPM)
- NPY1R: (cell type enhanced, 64.4 nCPM)
- UNC13C: (cell type enhanced, 342.0 nCPM)
- SV2C: (cell type enhanced, 287.0 nCPM)
- TNK1: (cell type enhanced, 2.9 nCPM)
- SLC10A4: (cell type enhanced, 9.3 nCPM)
- FPGT: (cell type enhanced, 28.7 nCPM)
- HAUS7: (cell type enhanced, 6.2 nCPM)
- MINAR1: (cell type enhanced, 27.1 nCPM)
- GSTT2B: (cell type enhanced, 2.4 nCPM)
- DNAJC28: (cell type enhanced, 4.0 nCPM)
- FXYD7: (cell type enhanced, 25.4 nCPM)
- PRORP: (group enriched, 50.4 nCPM)
- SYT4: (cell type enhanced, 55.0 nCPM)
- ZNF385B: (cell type enhanced, 570.6 nCPM)
- DUSP14: (cell type enhanced, 12.2 nCPM)
- ST3GAL3: (group enriched, 147.1 nCPM)
- RNF31: (group enriched, 12.5 nCPM)
- OR2H2: (cell type enhanced, 4.3 nCPM)
- ZNF343: (cell type enhanced, 17.6 nCPM)
- GPR149: (cell type enhanced, 171.3 nCPM)
- FLRT2: (cell type enhanced, 349.4 nCPM)
- ZFTRAF1: (cell type enhanced, 59.2 nCPM)
- L1CAM: (cell type enhanced, 25.3 nCPM)
- NECAB2: (cell type enhanced, 35.8 nCPM)
- ZKSCAN7: (cell type enhanced, 6.7 nCPM)
- LRP6 (LDL receptor related protein 6): (cell type enhanced, 73.3 nCPM)
- UNCX: (cell type enhanced, 5.2 nCPM)
- SLX1A: (cell type enhanced, 2.7 nCPM)
- TCP10L: (cell type enhanced, 66.0 nCPM)
- ZNF625: (group enriched, 10.4 nCPM)
- DIABLO: (cell type enhanced, 17.8 nCPM)
- TEN1 (TEN1 subunit of CST complex): (cell type enhanced, 2.5 nCPM)
- GRM5: (cell type enhanced, 1299.0 nCPM)
- FBXL16: (cell type enhanced, 46.3 nCPM)
- SLC2A13: (cell type enhanced, 506.4 nCPM)
- TMX2 (thioredoxin related transmembrane protein 2): (group enriched, 48.2 nCPM)
- CPLX2: (cell type enhanced, 67.3 nCPM)
- TAFA1: (cell type enhanced, 109.1 nCPM)
- ZNF35: (cell type enhanced, 10.7 nCPM)
- QRICH1: (cell type enhanced, 61.0 nCPM)
- KRTAP5-11: (cell type enhanced, 3.9 nCPM)
- RBSN: (cell type enhanced, 31.4 nCPM)
- IDS: (cell type enhanced, 262.3 nCPM)
- TNFSF12: (cell type enhanced, 9.9 nCPM)
- MCHR2: (cell type enhanced, 7.9 nCPM)
- DCX: (cell type enhanced, 94.3 nCPM)
- TPBG: (cell type enhanced, 18.0 nCPM)
- RGL2: (cell type enhanced, 23.3 nCPM)
- OLFM1 (olfactomedin 1): (cell type enhanced, 59.9 nCPM)
- ZNHIT3: (cell type enhanced, 17.8 nCPM)
- B4GAT1: (cell type enhanced, 53.6 nCPM)
- CELSR3: (cell type enhanced, 13.2 nCPM)
- PPP1R16B: (cell type enhanced, 162.4 nCPM)
- RXFP2: (cell type enhanced, 4.7 nCPM)
- MDGA2: (cell type enhanced, 1626.5 nCPM)
- SPOUT1: (cell type enhanced, 9.4 nCPM)
- KANSL1 (KAT8 regulatory NSL complex subunit 1): (cell type enhanced, 448.5 nCPM)
- ATP6V0E2: (cell type enhanced, 98.4 nCPM)
- RYR3: (cell type enhanced, 576.7 nCPM)
- CACNA1B (calcium voltage-gated channel subunit alpha1 B): (cell type enhanced, 541.2 nCPM)
- ZCCHC18: (cell type enhanced, 4.4 nCPM)
- KAT6B: (cell type enhanced, 197.9 nCPM)
- OR10A2: (cell type enhanced, 1.1 nCPM)
- ARNT2: (cell type enhanced, 270.0 nCPM)
- GRIA3: (cell type enhanced, 517.2 nCPM)
- DNAJC6: (cell type enhanced, 247.6 nCPM)
- SURF4: (cell type enhanced, 24.8 nCPM)
- XKR7: (cell type enhanced, 7.4 nCPM)
- GABRG3: (cell type enhanced, 525.3 nCPM)
- ADORA2A (adenosine A2a receptor): (group enriched, 15.4 nCPM)
- ZGPAT: (cell type enhanced, 8.9 nCPM)
- PCDHGB6: (cell type enhanced, 2.5 nCPM)
- TUBA8: (cell type enhanced, 20.3 nCPM)
- PEG3: (cell type enhanced, 4.6 nCPM)
- SLC25A12: (cell type enhanced, 305.3 nCPM)
- IQSEC3: (group enriched, 82.8 nCPM)
- ABCG4: (cell type enhanced, 8.7 nCPM)
- GPR179: (cell type enhanced, 2.5 nCPM)
- C7orf25: (group enriched, 6.0 nCPM)
- ABCC8: (cell type enhanced, 36.6 nCPM)
- MANSC1 (MANSC domain containing 1): (cell type enhanced, 17.8 nCPM)
- TMEM145: (cell type enhanced, 50.5 nCPM)
- TMOD2: (cell type enhanced, 118.6 nCPM)
- TSNAX: (group enriched, 34.8 nCPM)
- GRPR: (cell type enhanced, 3.1 nCPM)
- MRPS24: (cell type enhanced, 17.7 nCPM)
- CTTNBP2: (cell type enhanced, 277.2 nCPM)
- GPR61: (cell type enhanced, 9.4 nCPM)
- LASP1NB: (cell type enhanced, 17.9 nCPM)
- INO80D: (cell type enhanced, 65.5 nCPM)
- VIP: (cell type enhanced, 52.9 nCPM)
- EPHA6: (group enriched, 983.4 nCPM)
- PDCD6: (cell type enhanced, 47.2 nCPM)
- CELF4: (cell type enhanced, 367.3 nCPM)
- CDH4: (cell type enhanced, 166.8 nCPM)
- SRRM4: (cell type enhanced, 191.6 nCPM)
- IFT80: (cell type enhanced, 54.7 nCPM)
- PHACTR1: (cell type enhanced, 3935.6 nCPM)
- PRRT4 (proline rich transmembrane protein 4): (group enriched, 9.4 nCPM)
- RXRB: (cell type enhanced, 17.1 nCPM)
- ZBED11 (zinc finger BED-type containing 11): (cell type enhanced, 35.9 nCPM)
- PRKCB: (cell type enhanced, 679.4 nCPM)
- CNTNAP2: (cell type enhanced, 4144.2 nCPM)
- PLSCR5: (cell type enhanced, 1.8 nCPM)
- UNC80 (unc-80 subunit of NALCN channel complex): (cell type enhanced, 467.5 nCPM)
- NRXN3: (cell type enhanced, 5645.6 nCPM)
- NTM: (cell type enhanced, 859.4 nCPM)
- TMEM132B: (cell type enhanced, 428.7 nCPM)
- SLC37A4 (solute carrier family 37 member 4): (cell type enhanced, 4.2 nCPM)
- DUSP8 (dual specificity phosphatase 8): (cell type enhanced, 24.0 nCPM)
- GSK3A: (cell type enhanced, 15.2 nCPM)
- TOPORS: (cell type enhanced, 18.4 nCPM)
- BABAM1: (cell type enhanced, 23.8 nCPM)
- EPHA10 (EPH receptor A10): (cell type enhanced, 50.5 nCPM)
- LTB4R: (cell type enhanced, 2.1 nCPM)
- B4GALNT4 (beta-1,4-N-acetyl-galactosaminyltransferase 4): (cell type enhanced, 45.3 nCPM)
- VSNL1: (cell type enhanced, 219.4 nCPM)
- ZNF385D: (cell type enhanced, 880.9 nCPM)
- ADCY8: (cell type enhanced, 131.2 nCPM)
- PTP4A3: (cell type enhanced, 11.1 nCPM)
- GPR12: (cell type enhanced, 23.8 nCPM)
- SLC9A5: (cell type enhanced, 24.2 nCPM)
- NPAS1: (cell type enhanced, 18.5 nCPM)
- PTPRN2: (cell type enhanced, 788.4 nCPM)
- AMACR: (cell type enhanced, 9.3 nCPM)
- PTPN5: (group enriched, 163.6 nCPM)
- RRN3: (cell type enhanced, 19.8 nCPM)
- FBLL1: (cell type enhanced, 8.9 nCPM)
- TICAM2: (cell type enhanced, 10.0 nCPM)
- ANKRD30B: (cell type enhanced, 49.5 nCPM)
- PCDHA4: (cell type enhanced, 2.3 nCPM)
- SESN2: (cell type enhanced, 6.4 nCPM)
- NOL12: (cell type enhanced, 13.6 nCPM)
- SERF1A: (cell type enhanced, 2.1 nCPM)
- SORCS1: (cell type enhanced, 508.5 nCPM)
- GABRD: (cell type enhanced, 33.5 nCPM)
- PCDHB10: (cell type enhanced, 5.2 nCPM)
- PSD: (cell type enhanced, 55.4 nCPM)
- GPR155: (cell type enhanced, 192.5 nCPM)
- ZNF568: (cell type enhanced, 39.2 nCPM)
- SLC8A2: (cell type enhanced, 35.1 nCPM)
- ATCAY: (cell type enhanced, 105.6 nCPM)
- CENPVL3: (cell type enhanced, 2.3 nCPM)
- KCNN3 (potassium calcium-activated channel subfamily N member 3): (cell type enhanced, 98.4 nCPM)
- PNCK: (cell type enhanced, 57.5 nCPM)
- LUC7L2: (cell type enhanced, 234.7 nCPM)
- NOP2: (cell type enhanced, 10.6 nCPM)
- PENK: (cell type enhanced, 114.2 nCPM)
- RASA4: (cell type enhanced, 2.6 nCPM)
- CERS1: (cell type enhanced, 49.8 nCPM)
- GNG10 (G protein subunit gamma 10): (cell type enhanced, 13.8 nCPM)
- EXOSC4: (cell type enhanced, 5.4 nCPM)
- GRID1: (cell type enhanced, 471.1 nCPM)
- EIF4A1: (cell type enhanced, 42.9 nCPM)
- CHRD: (cell type enhanced, 11.8 nCPM)
- SOX7: (cell type enhanced, 3.3 nCPM)
- DEPDC5: (group enriched, 35.8 nCPM)
- PAK3: (cell type enhanced, 417.8 nCPM)
- WDR97: (cell type enhanced, 9.3 nCPM)
- GET4: (group enriched, 13.5 nCPM)
- KCNJ4: (cell type enhanced, 12.5 nCPM)
- NELL2: (cell type enhanced, 177.0 nCPM)
- KLKB1: (cell type enhanced, 17.2 nCPM)
- MGAT3: (cell type enhanced, 40.4 nCPM)
- TRAPPC5 (trafficking protein particle complex subunit 5): (cell type enhanced, 29.8 nCPM)
- CORT: (cell type enhanced, 15.7 nCPM)
- TVP23C (trans-golgi network vesicle protein 23 homolog C): (group enriched, 91.7 nCPM)
- RAD50: (group enriched, 105.7 nCPM)
- ONECUT2 (one cut homeobox 2): (cell type enhanced, 102.3 nCPM)
- RNF103: (cell type enhanced, 44.6 nCPM)
- ST8SIA2: (cell type enhanced, 6.5 nCPM)
- GAP43: (cell type enhanced, 148.6 nCPM)
- NEIL2: (cell type enhanced, 10.7 nCPM)
- ADGRB2: (cell type enhanced, 40.1 nCPM)
- ADAM11: (cell type enhanced, 33.4 nCPM)
- ADAM32 (ADAM metallopeptidase domain 32): (cell type enhanced, 26.4 nCPM)
- PCSK2: (cell type enhanced, 285.9 nCPM)
- MSRA: (cell type enhanced, 365.2 nCPM)
- SYT16: (cell type enhanced, 293.0 nCPM)
- ZNF883: (cell type enhanced, 67.7 nCPM)
- APBA2: (cell type enhanced, 104.9 nCPM)
- ZMAT4: (cell type enhanced, 394.5 nCPM)
- ME3: (cell type enhanced, 217.1 nCPM)
- PPFIA2: (cell type enhanced, 979.5 nCPM)
- RGS6: (cell type enhanced, 393.2 nCPM)
- CAMKV: (cell type enhanced, 84.9 nCPM)
- MYT1L: (cell type enhanced, 855.3 nCPM)
- SAMD10: (cell type enhanced, 12.1 nCPM)
- AGPAT1: (cell type enhanced, 23.2 nCPM)
- GABRA6: (group enriched, 26.2 nCPM)
- SLC35F3: (cell type enhanced, 1145.0 nCPM)
- MAML1: (cell type enhanced, 28.7 nCPM)
- C1QTNF4: (cell type enhanced, 47.0 nCPM)
- TUBB (tubulin beta class I): (cell type enhanced, 51.5 nCPM)
- RIGI: (cell type enhanced, 19.0 nCPM)
- SMIM11: (cell type enhanced, 1.1 nCPM)
- DLGAP3: (cell type enhanced, 69.3 nCPM)
- SYNGR3: (cell type enhanced, 40.7 nCPM)
- OR2L3: (cell type enhanced, 12.4 nCPM)
- VAMP2: (cell type enhanced, 253.3 nCPM)
- CEND1: (cell type enhanced, 53.3 nCPM)
- BSN: (cell type enhanced, 74.4 nCPM)
- ST6GALNAC5: (cell type enhanced, 429.3 nCPM)
- SMIM10L1: (cell type enhanced, 17.9 nCPM)
- EPHA7: (cell type enhanced, 238.5 nCPM)
- SNCB: (group enriched, 60.0 nCPM)
- GABRG2: (cell type enhanced, 204.7 nCPM)
- UCN (urocortin): (cell type enhanced, 9.2 nCPM)
- RGS7BP: (cell type enhanced, 181.1 nCPM)
- CNTNAP3B: (cell type enhanced, 80.5 nCPM)
- FUT9: (cell type enhanced, 426.3 nCPM)
- CACNG2: (cell type enhanced, 109.8 nCPM)
- PLPPR3: (cell type enhanced, 21.7 nCPM)
- SNAP25: (cell type enhanced, 675.5 nCPM)
- LGI3: (cell type enhanced, 20.4 nCPM)
- PRXL2B: (cell type enhanced, 7.3 nCPM)
- AP3S2: (cell type enhanced, 47.3 nCPM)
- FADS6: (cell type enhanced, 7.3 nCPM)
- SLC5A8: (cell type enhanced, 22.8 nCPM)
- RNF112: (cell type enhanced, 25.8 nCPM)
- PMF1 (polyamine modulated factor 1): (cell type enhanced, 11.9 nCPM)
- CORO6: (cell type enhanced, 60.5 nCPM)
- C6orf47: (cell type enhanced, 4.2 nCPM)
- FMN2: (cell type enhanced, 428.2 nCPM)
- GUCY1A1 (guanylate cyclase 1 soluble subunit alpha 1): (cell type enhanced, 212.4 nCPM)
- PDE10A: (cell type enhanced, 1309.7 nCPM)
- CRLS1 (cardiolipin synthase 1): (cell type enhanced, 40.3 nCPM)
- CTDNEP1: (cell type enhanced, 18.7 nCPM)
- MMP17: (cell type enhanced, 51.0 nCPM)
- CMTM1: (cell type enhanced, 12.2 nCPM)
- TMEM178A: (cell type enhanced, 85.6 nCPM)
- LMTK3: (cell type enhanced, 72.5 nCPM)
- SLITRK3: (cell type enhanced, 19.9 nCPM)
- TRPM2: (cell type enhanced, 61.6 nCPM)
- RIPPLY2: (cell type enhanced, 15.4 nCPM)
- OTUD1: (cell type enhanced, 5.9 nCPM)
- NLGN2: (group enriched, 36.6 nCPM)
- BRINP3: (cell type enhanced, 238.4 nCPM)
- ZNF804B: (cell type enhanced, 324.1 nCPM)
- NRN1L: (cell type enhanced, 2.0 nCPM)
- PRKACB: (cell type enhanced, 439.1 nCPM)
- PCDHGC3: (cell type enhanced, 72.2 nCPM)
- PCDH8: (cell type enhanced, 28.7 nCPM)
- TCEAL6: (cell type enhanced, 20.0 nCPM)
- GRIA4: (cell type enhanced, 847.4 nCPM)
- RGS17: (cell type enhanced, 143.2 nCPM)
- LRCH2: (cell type enhanced, 64.3 nCPM)
- CCDC3: (cell type enhanced, 99.7 nCPM)
- SULT1A3: (cell type enhanced, 3.3 nCPM)
- SLC6A7 (solute carrier family 6 member 7): (cell type enhanced, 10.1 nCPM)
- CHRNB1: (cell type enhanced, 2.1 nCPM)
- EXOSC3: (cell type enhanced, 30.5 nCPM)
- ADGRA1: (cell type enhanced, 17.0 nCPM)
- CALY (calcyon neuron specific vesicular protein): (cell type enhanced, 304.0 nCPM)
- PDZD7: (cell type enhanced, 28.0 nCPM)
- REEP1: (cell type enhanced, 137.4 nCPM)
- NSF: (cell type enhanced, 184.5 nCPM)
- NKAIN2: (cell type enhanced, 1070.5 nCPM)
- EPX: (cell type enhanced, 3.3 nCPM)
- PLXNA4: (cell type enhanced, 249.0 nCPM)
- HSPB2: (cell type enhanced, 1.6 nCPM)
- KCNH3: (cell type enhanced, 32.5 nCPM)
- IGFBPL1: (cell type enhanced, 10.3 nCPM)
- LONRF1: (cell type enhanced, 60.6 nCPM)
- UPP2: (cell type enhanced, 142.8 nCPM)
- NEGR1: (cell type enhanced, 1564.4 nCPM)
- ALKBH8: (cell type enhanced, 40.2 nCPM)
- MAPT: (group enriched, 251.0 nCPM)
- PTCHD4 (patched domain containing 4): (cell type enhanced, 268.6 nCPM)
- KCTD8: (cell type enhanced, 521.7 nCPM)
- CMC2: (cell type enhanced, 85.1 nCPM)
- ZNF10: (cell type enhanced, 74.3 nCPM)
- KCNIP1: (cell type enhanced, 177.3 nCPM)
- GPR88: (group enriched, 49.1 nCPM)
- BBS2: (cell type enhanced, 77.4 nCPM)
- FOCAD: (cell type enhanced, 496.8 nCPM)
- VWA5B2: (cell type enhanced, 29.1 nCPM)
- GPRASP2: (group enriched, 26.6 nCPM)
- SMIM43: (cell type enhanced, 2.1 nCPM)
- SCN1A: (cell type enhanced, 430.0 nCPM)
- KCNJ9 (potassium inwardly rectifying channel subfamily J member 9): (cell type enhanced, 14.3 nCPM)
- OPN4: (group enriched, 9.7 nCPM)
- TRPC4 (transient receptor potential cation channel subfamily C member 4): (cell type enhanced, 117.4 nCPM)
- PCDH7: (cell type enhanced, 732.5 nCPM)
- ARHGAP20 (Rho GTPase activating protein 20): (cell type enhanced, 162.1 nCPM)
- NWD2: (cell type enhanced, 32.9 nCPM)
- KIFC2: (cell type enhanced, 67.4 nCPM)
- KIF3C: (cell type enhanced, 62.7 nCPM)
- DSEL: (cell type enhanced, 55.1 nCPM)
- CADPS (calcium dependent secretion activator): (cell type enhanced, 1082.0 nCPM)
- ZBTB4: (cell type enhanced, 48.1 nCPM)
- ZNF112: (cell type enhanced, 15.8 nCPM)
- OR2AG2: (cell type enhanced, 4.9 nCPM)
- NRG2: (cell type enhanced, 208.6 nCPM)
- FRMD5: (cell type enhanced, 599.4 nCPM)
- CAMK1G: (cell type enhanced, 22.9 nCPM)
- ENSG00000268533: (cell type enhanced, 21.8 nCPM)
- CCDC177: (cell type enhanced, 1.3 nCPM)
- ZNF559: (group enriched, 38.5 nCPM)
- WNT10B: (cell type enhanced, 15.6 nCPM)
- DLG2: (cell type enhanced, 3586.7 nCPM)
- DMBX1: (cell type enhanced, 15.2 nCPM)
- SHISA9: (cell type enhanced, 570.2 nCPM)
- DSCAM: (cell type enhanced, 1013.5 nCPM)
- ATP6V0C: (cell type enhanced, 238.8 nCPM)
- PHF1: (cell type enhanced, 29.6 nCPM)
- CDC25B: (cell type enhanced, 63.4 nCPM)
- RNF229: (cell type enhanced, 4.0 nCPM)
- CSRNP3: (cell type enhanced, 457.8 nCPM)
- IL11RA: (cell type enhanced, 13.9 nCPM)
- PCDH20: (cell type enhanced, 9.1 nCPM)
- NNAT: (cell type enhanced, 149.8 nCPM)
- TRPC5: (cell type enhanced, 88.1 nCPM)
- TMEM151A: (cell type enhanced, 19.6 nCPM)
- MCTP1: (cell type enhanced, 629.8 nCPM)
- DLGAP2: (group enriched, 871.2 nCPM)
- OTUD7A: (cell type enhanced, 300.1 nCPM)
- CHKB: (cell type enhanced, 36.6 nCPM)
- HS6ST3: (cell type enhanced, 823.7 nCPM)
- BTBD8: (cell type enhanced, 140.8 nCPM)
- NIM1K (NIM1 serine/threonine protein kinase): (cell type enhanced, 61.3 nCPM)
- CEP43: (cell type enhanced, 88.5 nCPM)
- H2AC25: (cell type enhanced, 8.9 nCPM)
- NPHP3: (group enriched, 42.1 nCPM)
- RGS7: (cell type enhanced, 1407.1 nCPM)
- TMEM132D: (cell type enhanced, 359.3 nCPM)
- NOVA1: (cell type enhanced, 483.4 nCPM)
- NXPH1: (cell type enhanced, 681.1 nCPM)
- LAMP5: (cell type enhanced, 72.8 nCPM)
- INSYN2B: (cell type enhanced, 50.4 nCPM)
- KCNF1: (cell type enhanced, 10.7 nCPM)
- CASKIN1: (cell type enhanced, 44.7 nCPM)
- RAB43: (cell type enhanced, 10.4 nCPM)
- ATP1A3: (group enriched, 169.2 nCPM)
- TMEM130: (cell type enhanced, 92.5 nCPM)
- TMEM63C: (cell type enhanced, 17.9 nCPM)
- PTPRD: (cell type enhanced, 1486.8 nCPM)
- TMEM179: (group enriched, 36.0 nCPM)
- ENSG00000261130: (cell type enhanced, 3.0 nCPM)
- HECW2 (HECT, C2 and WW domain containing E3 ubiquitin protein ligase 2): (cell type enhanced, 304.2 nCPM)
- LRRC4C: (cell type enhanced, 2018.2 nCPM)
- RBFOX1: (cell type enhanced, 6575.7 nCPM)
- TREX1: (cell type enhanced, 2.2 nCPM)
- VMA12: (cell type enhanced, 12.1 nCPM)
- PLPPR1: (cell type enhanced, 291.4 nCPM)
- CARMIL3: (group enriched, 14.2 nCPM)
- NDST4: (group enriched, 54.8 nCPM)
- CADM3: (cell type enhanced, 83.4 nCPM)
